Organism: Drosophila melanogaster
Source: Gene Ontology annotations
Aspect: biological process
Evidence codes: IMP mutant phenotype; NAS non-traceable author statement; TAS traceable author statement

Genes annotated directly (8):
- CkIIbeta (Casein kinase II beta subunit): involved in, TAS PMID:12486701
- Clk (Clock): involved in, NAS PMID:11715043; TAS PMID:12486701
- cyc (cycle): involved in, TAS PMID:12486701
- disco (disconnected): involved in, IMP PMID:11715043
- lark (lark): involved in, NAS PMID:11715043; TAS PMID:12015613; TAS PMID:12486701; IMP PMID:8307324; 1 more
- Pdf (Pigment-dispersing factor): involved in, TAS PMID:12015613
- per (period): involved in, IMP PMID:11264660; NAS PMID:11715043; TAS PMID:12015613; TAS PMID:12111533; 2 more
- tim (timeless): involved in, TAS PMID:12111533; TAS PMID:12486701

GO term: eclosion rhythm
The timing of the emergence of the adult fly from its pupal case, which usually occurs at dawn.
Identifier: GO:0008062
Parent terms: is a circadian behavior; part of eclosion
